GO term: cell-cell adhesion mediated by cadherin
Species: Bos taurus
Database: Gene Ontology annotations
Description: The attachment of one cell to another cell via a cadherin, transmembrane proteins having repeating extracellular calcium ion binding domains.
Identifier: GO:0044331
Parent terms: is a cell-cell adhesion
Aspect: biological process
Evidence codes: IBA biological aspect of ancestor; IEA electronic annotation; ISS sequence or structural similarity

Genes annotated directly (8):
- PLEKHA7 (pleckstrin homology domain containing A7): involved in, IBA; IEA
- CTNNB1 (catenin beta 1): involved in, ISS
- FLOT1 (flotillin 1): involved in, IEA
- MMP24 (matrix metallopeptidase 24): involved in, IEA
- CDH1 (cadherin 1): involved in, IBA; IEA
- CDH5 (cadherin 5): involved in, IBA; IEA
- FER (FER tyrosine kinase): involved in, IEA
- CDH2 (cadherin 2): involved in, ISS; IBA

Genes annotated directly: involved in, IBA (19):
- CDHR1 (cadherin related family member 1)
- CDH7 (cadherin 7)
- CDH10 (cadherin 10)
- FAT2 (FAT atypical cadherin 2)
- CDH18 (cadherin 18)
- CDH15 (cadherin 15)
- FAT4 (FAT atypical cadherin 4)
- CELSR1 (cadherin EGF LAG seven-pass G-type receptor 1)
- CDH6 (cadherin 6)
- CDH20 (cadherin 20)
- CDH3 (cadherin 3)
- CDH23 (cadherin related 23)
- CDH4 (cadherin 4)
- CDH13 (cadherin 13)
- DSC1 (desmocollin 1)
- CDH24 (cadherin 24)
- CELSR3 (cadherin EGF LAG seven-pass G-type receptor 3)
- FAT3 (FAT atypical cadherin 3)
- CDH12 (cadherin 12)
